Organism: Xenopus tropicalis
Source: Alliance of Genome Resources disease annotations
Evidence codes: IEA electronic annotation

Associated genes (8):
- smarcc2 (SWI/SNF related BAF chromatin remodeling complex subunit C2): implicated via orthology, IEA based on mor (Dme)
- akirin2 (akirin 2): implicated via orthology, IEA based on akirin (Dme)
- nfkb1 (nuclear factor of kappa light polypeptide gene enhancer in B-cells 1): implicated via orthology, IEA based on Rel (Dme)
- smarca4 (SWI/SNF related BAF chromatin remodeling complex subunit ATPase 4): implicated via orthology, IEA based on brm (Dme)
- akirin1 (akirin 1): implicated via orthology, IEA based on akirin (Dme)
- smarcc1 (SWI/SNF related BAF chromatin remodeling complex subunit C1): implicated via orthology, IEA based on mor (Dme)
- nfkb2 (nuclear factor of kappa light polypeptide gene enhancer in B-cells 2): implicated via orthology, IEA based on Rel (Dme)
- smarca2 (SWI/SNF related BAF chromatin remodeling complex subunit ATPase 2): implicated via orthology, IEA based on brm (Dme)

Further genes annotated to more specific terms (7):
cxcl8b.2, cxcl8a, LOC100135405, comt.2, cxcl2, comt, cxcl8a.2

Disease: opportunistic bacterial infectious disease
A bacterial infectious disease that results in infection by bacteria in individuals whose host defense mechanisms have been compromised.
Identifier: DOID:0050340
Parent terms: is a bacterial infectious disease
Child terms with annotated genes: nocardiosis (7)
